Organism: Homo sapiens
Source: Harmonizome dataset CTD Gene-Chemical Interactions
Set type: chemical
Association: gene-chemical associations by manual literature curation
Measurement: association by literature curation

Genes (19):
AFP BAX BCL2 BCL2L1 CCND1 CDK2 CDK4 CRH EDN1 ESR1 ESR2 IFNG JAG1 MAPK1 MAPK3 NOS3 PRKCD PTMA SHBG

Gene set: Zeranol
Link: http://ctdbase.org/detail.go?type=chem&acc=D015029
